GO term: endoplasmic reticulum lumen
Species: Rattus norvegicus
Database: Gene Ontology annotations
Description: The volume enclosed by the membranes of the endoplasmic reticulum.
Identifier: GO:0005788
Synonyms: cisternal lumen; endoplasmic reticulum cisterna; ER cisterna; ER lumen
Parent terms: is a intracellular organelle lumen; part of endoplasmic reticulum
Child terms with annotated genes: sarcoplasmic reticulum lumen (8); luminal surveillance complex (3); rough endoplasmic reticulum lumen (6); perinuclear endoplasmic reticulum lumen (1)
Aspect: cellular component
Evidence codes: EXP inferred from experiment; IBA biological aspect of ancestor; IDA direct assay; IEA electronic annotation; ISO sequence orthology; ISS sequence or structural similarity; TAS traceable author statement

Genes annotated directly (36):
- AABR07054614.1: is active in, IEA
- Ache (acetylcholinesterase): located in, IDA PMID:1133098
- Bche (butyrylcholinesterase): located in, IDA PMID:1133098
- Bloc1s6 (biogenesis of lysosomal organelles complex 1 subunit 6): is active in, IEA
- Calr (calreticulin): located in, EXP PMID:12782144; IEA; ISO
- Calu (calumenin): located in, IDA PMID:8416973
- Ccdc134 (coiled-coil domain containing 134): is active in, ISS; IBA; IEA; ISO | located in, ISS; IEA
- Dnajb9 (DnaJ heat shock protein family (Hsp40) member B9): is active in, IBA | located in, ISS; IEA; ISO
- Dnajc10 (DnaJ heat shock protein family (Hsp40) member C10): is active in, IBA | located in, ISS; IEA; ISO
- Entpd5 (ectonucleoside triphosphate diphosphohydrolase 5): part of, IDA PMID:10369669
- Eogt (EGF domain specific O-linked N-acetylglucosamine transferase): is active in, IBA | located in, IEA
- Erap1 (endoplasmic reticulum aminopeptidase 1): located in, IDA PMID:12436109
- Ero1b (endoplasmic reticulum oxidoreductase 1 beta): is active in, IEA; ISO
- Gbf1 (golgi brefeldin A resistant guanine nucleotide exchange factor 1): located in, IDA PMID:10402461
- Hspa5 (heat shock protein family A (Hsp70) member 5): is active in, IBA; ISO | located in, ISS; IEA; ISO
- Lyz2 (lysozyme 2): located in, IDA PMID:9208328
- Minpp1 (multiple inositol-polyphosphate phosphatase 1): is active in, ISS; IBA; ISO | located in, EXP PMID:8384201; IEA
- Ngf (nerve growth factor): located in, TAS
- Os9 (OS9, endoplasmic reticulum lectin): is active in, IBA | located in, IDA PMID:19084021; ISS; IEA; ISO
- P4hb (prolyl 4-hydroxylase subunit beta): is active in, IEA; ISO | located in, ISS; IEA; ISO
- Pdia3 (protein disulfide isomerase family A, member 3): located in, EXP PMID:9399589; IEA
- Pdia6 (protein disulfide isomerase family A, member 6): located in, IDA PMID:14561759; IEA; ISO
- Ppib (peptidylprolyl isomerase B): located in, ISS; IEA
- Ptprn2 (protein tyrosine phosphatase, receptor type N2): located in, IDA PMID:8663434
- Resp18 (regulated endocrine-specific protein 18): located in, EXP PMID:17951542; IEA; ISO
- Selenof (selenoprotein F): is active in, IBA | located in, EXP PMID:11278576; ISS; IEA; ISO
- Selenom (selenoprotein M): is active in, IBA
- Sil1 (SIL1 nucleotide exchange factor): located in, ISS; IEA
- Slc27a2 (solute carrier family 27 member 2): located in, ISO; ISS PMID:10198260
- Sumf1 (sulfatase modifying factor 1): is active in, IEA; ISO | located in, IEA
- Sumf2 (sulfatase modifying factor 2): is active in, ISO | located in, IEA; ISO
- Tbxas1 (thromboxane A synthase 1): is active in, IEA; ISO
- Tor1a (torsin family 1, member A): is active in, IBA | located in, ISS; IEA; ISO
- Tor4a (torsin family 4, member A): is active in, IBA
- Txndc12 (thioredoxin domain containing 12): is active in, IBA | located in, IEA; ISO | part of, IDA PMID:12930873
- Uggt1 (UDP-glucose glycoprotein glucosyltransferase 1): located in, IDA PMID:11535823; IEA; ISO

Genes annotated directly: located in, IEA; ISO (14):
Calr3, Cyp2w1, Edem2, Edem3, Erp27, Erp44, Fkbp10, H6pd, Hsp90b1, Pdia4, Rdh5, Rnaset2, Tor1b, Txndc5

Genes annotated directly: is active in, ISO (6):
- Ggcx (gamma-glutamyl carboxylase)
- Ptgis (prostaglandin I2 synthase)
- Ptgs1 (prostaglandin-endoperoxide synthase 1)
- Ptgs2 (prostaglandin-endoperoxide synthase 2)
- Ugt1a1 (UDP glucuronosyltransferase family 1 member A1)
- Vkorc1 (vitamin K epoxide reductase complex, subunit 1)

Genes annotated directly: located in, ISO (7):
- Dnajc3 (DnaJ heat shock protein family (Hsp40) member C3)
- Foxred2 (FAD-dependent oxidoreductase domain containing 2)
- Tmem43 (transmembrane protein 43)
- Cd4 (Cd4 molecule)
- Txndc16 (thioredoxin domain containing 16)
- Colgalt1 (collagen beta(1-O)galactosyltransferase 1)
- Poglut2 (protein O-glucosyltransferase 2)

Genes annotated directly: located in, IEA (24):
Calr4, Cercam, Ces1c, Ces1e, Ces1f, Cesl1, Dnajb11, Erp29, Fkbp9, Flt3, Gpx7, Gpx8, Hyou1, Il12b, P4ha1, P4ha2, P4ha3, Pdia2, Pdia5, Poglut3, Rcn1, Rcn2, Serpinh1, Uggt2

Genes annotated directly: located in, ISS; IEA; ISO (7):
Ces1d Jmjd8 Manf Mzb1 Plod3 Poglut1 Rcn3

Genes annotated directly: is active in, IBA | located in, IEA; ISO (4):
Erlec1, Cln6, Tor2a, Tor3a

Further genes annotated to more specific terms (9):
Edn1 Casq1 Srl Lrpap1 Sel1l Clu Casq2 Vtn Syvn1
